RPL18
Homo sapiens, Harmonizome dataset Pathway Commons Protein-Protein Interactions

ribosomal protein L18. Ribosomes, the organelles that catalyze protein synthesis, consist of a small 40S subunit and a large 60S subunit. Together these subunits are composed of 4 RNA species and approximately 80 structurally distinct proteins. This gene encodes a member of the L18E family of ribosomal proteins that is a component of the 60S subunit. As is typical for genes encoding ribosomal proteins, there are multiple processed pseudogenes of this gene dispersed through the genome. Alternatively spliced transcript variants encoding multiple isoforms have been observed for this gene. [provided by RefSeq, Jul 2012] (NCBI Entrez Gene Database, 6141)

Link: http://www.ncbi.nlm.nih.gov/gene/6141
Set type: interacting protein
Association: protein-protein associations from low-throughput or high-throughput protein-protein interaction data
Measurement: association by data aggregation

Genes (2069):
AAK1, AAMP, AARS1, ABAT, ABCD3, ABCE1, ABCF1, ABHD12, ABLIM1, ABLIM3, ACAA1, ACACA, ACAD9, ACADM, ACAT1, ACIN1, ACLY, ACO2, ACOT8, ACOT9, ACOX1, ACP1, ACSM3, ACTA2, ACTB,
ACTBL2, ACTC1, ACTG1, ACTG2, ACTL6A, ACTN1, ACTN4, ACTR2, ACTR3, ADAMTSL4, ADAR, ADRM1, AFDN, AFG3L2, AGBL1, AGFG1, AGK, AGL, AGO1, AGO2, AGO3, AGRN, AHCY, AHNAK, AHSA1,
AIFM1, AIMP1, AIMP2, AK2, AKAP1, AKAP11, AKAP7, AKAP8, AKAP8L, AKAP9, AKR7A2, ALB, ALDH18A1, ALDH1B1, ALDH2, ALDH3A2, ALDH9A1, ALDOA, ALDOC, ALG1, ALKBH7, ALYREF, AMPD1, ANK2, ANKFY1,
ANKHD1, ANKRD17, ANP32A, ANP32B, ANXA1, ANXA2, ANXA4, ANXA6, ANXA7, AP1G1, AP2A1, AP2A2, AP2B1, AP2M1, AP2S1, AP3B2, AP3D1, APEX1, APOB, APOBEC3B, APOBEC3C, APOE, APRT, AQR, ARAP1,
ARCN1, ARF1, ARF5, ARFGEF2, ARG1, ARHGAP1, ARHGAP17, ARHGAP21, ARHGEF11, ARHGEF12, ARHGEF2, ARHGEF4, ARHGEF6, ARL2, ARL8A, ARNT, ARPC1A, ARPC2, ARPC3, ARPC4, ARPC5, ARPC5L, ARR3, ARRB1, ARRB2,
ARSB, ASAH1, ASCC2, ASCC3, ASF1A, ASF1B, ASNS, ASPH, ATAD3A, ATAD3B, ATG16L1, ATG3, ATG4A, ATG4B, ATG7, ATIC, ATP1A1, ATP1A2, ATP1B3, ATP2A2, ATP5F1A, ATP5F1B, ATP5F1C, ATP5F1D, ATP5ME,
ATP5MF, ATP5MG, ATP5MK, ATP5PB, ATP5PD, ATP5PF, ATP5PO, ATP6V1G2, ATP9A, ATXN10, ATXN2L, AUP1, AURKA, AURKB, AZGP1, AZI2, BAG2, BAG4, BANF1, BAX, BCAP31, BCAS2, BCKDHA, BCL2L2-PABPN1, BCLAF1,
BEND5, BLVRB, BMP2K, BMS1, BOLA2, BRI3BP, BRIX1, BSG, BSN, BUB3, BYSL, BZW1, C18orf32, C19orf53, C1QBP, C3, C8orf33, CACYBP, CAD, CALCOCO2, CALM1, CALML5, CALR, CAMK1D, CAMK2D,
CAMK2G, CAMKK2, CAND1, CANX, CAPN1, CAPNS1, CAPRIN1, CAPZA1, CAPZA2, CAPZB, CARM1, CASC3, CAT, CAVIN1, CAVIN3, CBL, CBLB, CBR1, CBR3, CBS, CBX3, CCAR1, CCDC124, CCDC47, CCDC85C,
CCDC86, CCDC9, CCM2L, CCNT1, CCT2, CCT3, CCT4, CCT5, CCT6A, CCT7, CCT8, CD2AP, CD4, CD59, CDC40, CDC42, CDC42EP1, CDC5L, CDC73, CDIPT, CDK1, CDK13, CDK2, CDK2AP1, CDK3,
CDK4, CDK5, CDK7, CDKN1A, CDSN, CENPF, CEP250, CEPT1, CFL1, CFL2, CHCHD1, CHCHD2, CHCHD3, CHCHD6, CHD4, CHLSN, CHMP2A, CHMP4B, CHP1, CHTOP, CHUK, CIRBP, CIZ1, CKAP4, CKB,
CLIC1, CLINT1, CLN6, CLNS1A, CLPB, CLPP, CLPX, CLTA, CLTB, CLTC, CLTCL1, CMAS, CMBL, CNBP, CNDP2, CNN3, CNOT1, CNP, COA6, COASY, COL8A1, COPA, COPB1, COPB2, COPE,
COPG1, COPG2, COPRS, COPS5, COPS6, CORO1B, CORO1C, COX17, COX4I1, COX5A, COX6C, COXFA4, CPNE1, CPOX, CPSF1, CPSF2, CPSF6, CPSF7, CPT1A, CPT2, CRKL, CRNKL1, CS, CSDE1, CSE1L,
CSN2, CSNK1A1, CSNK1A1L, CSNK2A1, CSNK2A2, CSNK2B, CSTA, CSTB, CSTF3, CTCF, CTNNA1, CTNND1, CTPS1, CTSA, CTSD, CTSH, CTTN, CUL1, CUL2, CUL3, CUL4A, CUL4B, CUL5, CWC15, CWC22,
CYB5B, CYB5R3, CYCS, CYP2C8, CYP4Z2P, DAD1, DAGLB, DAP3, DAPK3, DARS1, DAZAP1, DBN1, DBR1, DCAF1, DCD, DCPH1, DCUN1D1, DDA1, DDB1, DDB2, DDOST, DDR1, DDRGK1, DDX1, DDX17,
DDX18, DDX20, DDX21, DDX23, DDX24, DDX27, DDX28, DDX39A, DDX39B, DDX3X, DDX3Y, DDX42, DDX47, DDX5, DDX50, DDX54, DDX55, DDX56, DDX6, DECR1, DEK, DENND3, DGAT2L7P, DGKE, DGKZ,
DHCR24, DHCR7, DHRS2, DHRS7, DHRS7B, DHX15, DHX16, DHX29, DHX30, DHX36, DHX57, DHX8, DHX9, DIAPH1, DICER1, DIMT1, DKC1, DLAT, DLD, DLST, DLX4, DNAAF4, DNAH2, DNAJA1, DNAJA2,
DNAJA4, DNAJB1, DNAJB11, DNAJB5, DNAJB6, DNAJC10, DNAJC11, DNAJC13, DNAJC7, DNAJC9, DNM1L, DNM2, DNMT1, DOCK7, DOK1, DOK7, DPF2, DPM1, DPY30, DRG1, DSC1, DSC2, DSG1, DSG4, DSP,
DST, DTD1, DUT, DYNC1H1, DYNC1I2, DYNC1LI1, DYNC1LI2, DYNC2H1, DYNLL1, DYRK2, E2F1, EBNA1BP2, ECH1, ECPAS, EDC4, EEA1, EED, EEF1A1, EEF1A1P5, EEF1A2, EEF1B2, EEF1D, EEF1E1, EEF1G, EEF2,
EFTUD2, EGFR, EIF1AX, EIF2A, EIF2AK2, EIF2AK4, EIF2B4, EIF2S1, EIF2S2, EIF2S3, EIF3A, EIF3B, EIF3C, EIF3CL, EIF3D, EIF3E, EIF3F, EIF3G, EIF3H, EIF3I, EIF3K, EIF3L, EIF3M, EIF4A1, EIF4A2,
EIF4A3, EIF4B, EIF4E, EIF4EBP3, EIF4G1, EIF4G2, EIF4G3, EIF4H, EIF5A, EIF5A2, EIF6, ELAVL1, ELOB, ELOC, EMD, EMG1, ENO1, ENO2, EP400, EPB41, EPB41L1, EPB41L3, EPB41L5, EPDR1, EPHX1,
EPN1, EPPK1, EPRS1, EPS15, EPS15L1, ERCC4, ERH, ERLIN1, ERLIN2, ERP44, ESD, ESF1, ESR1, ESYT1, ESYT2, ETF1, ETFA, EWSR1, EXOSC1, EXOSC10, EXOSC2, EXOSC3, EXOSC4, EXOSC5, EXOSC6,
EXOSC9, EZR, F7, F8, FAF1, FAF2, FAM120A, FAM151B, FAM162A, FAM186B, FAM91A1, FANCA, FANCC, FANCD2, FANCI, FAR1, FARSB, FASN, FASTKD2, FAU, FBL, FBXO22, FBXO6, FER, FERMT2,
FERMT3, FGFBP1, FIP1L1, FIS1, FKBP1A, FKBP4, FKBP8, FLCN, FLG2, FLII, FLNA, FLNB, FLNC, FLOT1, FMR1, FN1, FNIP1, FNTA, FOXK1, FOXK2, FSCN1, FTO, FTSJ3, FUBP1, FUBP3,
FUS, FXR1, FXR2, FYCO1, FYTTD1, G3BP1, G3BP2, G6PD, GABARAP, GABARAPL1, GABARAPL2, GAK, GALK1, GANAB, GAPDH, GAR1, GARS1, GART, GATAD2A, GCDH, GCN1, GEMIN2, GEMIN4, GEMIN5, GFAP,
GID8, GIGYF1, GLA, GLRX3, GLUD1, GLYR1, GM2A, GMDS, GMFB, GMPPA, GMPS, GNAI2, GNAI3, GNB1, GNB1L, GNB2, GNB3, GNB4, GNL2, GNL3, GOLGA2, GOLGA7, GOLGB1, GOT1, GP1BB,
GPATCH4, GPC4, GPC6, GPI, GPRC5A, GRB2, GRPEL1, GRSF1, GRWD1, GSK3A, GSK3B, GSN, GSTK1, GSTM1, GSTM3, GSTP1, GTF2B, GTF2I, GTF3C1, GTF3C2, GTF3C3, GTF3C4, GTF3C5, GTF3C6, GTPBP10,
GTPBP4, GUCY2F, GYG1, GYS1, H1-0, H1-1, H1-10, H1-2, H1-3, H1-4, H1-5, H2AC1, H2AC12, H2AC13, H2AC14, H2AC19, H2AC20, H2AC21, H2AC25, H2AC4, H2AC6, H2AC7, H2AJ, H2AX, H2AZ2,
H2BC11, H2BC12, H2BC12L, H2BC13, H2BC14, H2BC15, H2BC17, H2BC18, H2BC21, H2BC26, H2BC3, H2BC5, H2BC7, H2BC9, H3-3A, H3-4, H3C15, H3C2, H4C6, HACD3, HADHA, HADHB, HARS1, HARS2, HAT1,
HAX1, HBA2, HBE1, HBG1, HBG2, HBZ, HDAC1, HDAC2, HDAC6, HDHD5, HDLBP, HEATR1, HEBP1, HEBP2, HERC5, HEXIM1, HIGD1A, HIP1, HIP1R, HK2, HLA-B, HM13, HMGA1, HMGB1, HMGB2,
HMGB3, HNF4A, HNRNPA0, HNRNPA1, HNRNPA1L2, HNRNPA2B1, HNRNPA3, HNRNPAB, HNRNPC, HNRNPCL1, HNRNPD, HNRNPDL, HNRNPF, HNRNPH1, HNRNPH2, HNRNPH3, HNRNPK, HNRNPL, HNRNPM, HNRNPR, HNRNPU, HNRNPUL1, HNRNPUL2, HP1BP3, HPRT1,
HPSE, HRNR, HSD17B10, HSD17B12, HSD17B4, HSDL2, HSP90AA1, HSP90AA2P, HSP90AB1, HSP90AB2P, HSP90B1, HSPA1B, HSPA1L, HSPA4, HSPA4L, HSPA5, HSPA6, HSPA7, HSPA8, HSPA9, HSPB1, HSPBP1, HSPD1, HSPE1, HSPH1,
HTATSF1, HTRA1, HUWE1, HYOU1, IARS1, ICAM1, IDH1, IDH2, IDS, IFI16, IFIH1, IGF2BP1, IGF2BP2, IGF2BP3, IGF2R, IGHG1, IGHG2, IGHM, IGKV1-5, IGSF8, IKBKE, IL7R, ILF2, ILF3, IMMT,
IMP3, IMPDH2, INPP4B, INPPL1, INTS1, IPO5, IPO7, IQCB1, IQGAP1, IQGAP2, IQSEC1, IRAK1, IRGQ, IRS4, IST1, ITCH, ITGA4, ITGA5, ITGB1, ITGB4, ITPR3, ITSN2, JUP, KARS1, KBTBD6,
KCNAB1, KCNH2, KCTD12, KDELR2, KDM1A, KEAP1, KHDRBS1, KHSRP, KIDINS220, KIF2A, KIF2C, KLB, KLHL12, KPNA2, KPNB1, KRT1, KRT10, KRT13, KRT14, KRT15, KRT16, KRT17, KRT18, KRT19, KRT2,
KRT24, KRT27, KRT3, KRT31, KRT33B, KRT35, KRT4, KRT5, KRT6A, KRT6B, KRT6C, KRT7, KRT71, KRT73, KRT75, KRT76, KRT77, KRT78, KRT8, KRT80, KRT82, KRT85, KRT9, KRTCAP2, KTN1,
KYAT3, KYNU, LACTB, LAGE3, LAMA5, LAMB2, LAMP1, LANCL1, LARP1, LARP4, LARP4B, LARS1, LAS1L, LBR, LCK, LDHA, LDHB, LEO1, LETM1, LETM2, LGALS1, LGALS3BP, LGALS7B, LGMN, LIG3,
LIMA1, LIN7A, LLGL1, LLGL2, LMAN1, LMAN2, LMNA, LMNB1, LMO7, LONP1, LRP11, LRPPRC, LRRC15, LRRC47, LRRC59, LRRFIP2, LSM14A, LSM2, LSM3, LSM6, LTV1, LUC7L2, LUC7L3, LUZP1, LUZP2,
LYAR, LYPLA1, LYPLA2, LYPLAL1, LYZ, LZTR1, M6PR, MACF1, MACROD1, MACROH2A1, MAD2L1, MAGED1, MAGED2, MAGOH, MAGOHB, MAGT1, MAIP1, MAMDC2, MAP1A, MAP1B, MAP1LC3A, MAP1S, MAP3K1, MAP3K11, MAP3K14,
MAP3K7, MAP4, MAP7D1, MAPK1, MAPK14, MAPK8, MAPKAPK2, MAPRE1, MARK1, MARK2, MARK3, MARK4, MARS1, MAT2A, MATR3, MAX, MBD3, MBNL1, MCCC1, MCCC2, MCF2L, MCM2, MCM3, MCM4, MCM5,
MCM6, MCM7, MDH2, MDM2, MDN1, ME2, MED14, MELK, MEMO1, MET, MGME1, MICOS13, MICU1, MICU2, MIDEAS, MIF, MKI67, MLEC, MLF2, MLLT11, MME, MMS19, MOB1A, MOGS, MOV10,
MPG, MPHOSPH10, MPO, MPP2, MPRIP, MRE11, MRM1, MRPL12, MRPL15, MRPL16, MRPL17, MRPL18, MRPL19, MRPL40, MRPL41, MRPL43, MRPL48, MRPL9, MRPS11, MRPS12, MRPS14, MRPS15, MRPS16, MRPS17, MRPS18B,
MRPS2, MRPS22, MRPS23, MRPS26, MRPS27, MRPS28, MRPS31, MRPS34, MRPS35, MRPS7, MRPS9, MRTO4, MSH2, MSH3, MSH6, MSI2, MSN, MTA1, MTA2, MTAP, MTDH, MTFMT, MTHFD1, MTHFD1L, MTHFD2,
MTPN, MTREX, MVP, MYBBP1A, MYC, MYCBP2, MYH10, MYH14, MYH9, MYL12A, MYL12B, MYL4, MYL6, MYL6B, MYO18A, MYO1A, MYO1B, MYO1C, MYO3B, MYO6, MYOCD, NAA10, NAA15, NAA38, NACA,
NAE1, NAP1L1, NAP1L4, NAPA, NARS1, NASP, NAT10, NBR1, NCAPD3, NCBP1, NCCRP1, NCOA5, NCOA7, NDUFA13, NDUFA2, NDUFA5, NDUFA8, NDUFAF3, NDUFAF4, NDUFS1, NDUFS3, NDUFS7, NEDD4, NEDD8, NEK1,
NEK9, NELFE, NEXN, NFKB1, NFKB2, NHERF1, NIF3L1, NIP7, NIPSNAP1, NIPSNAP2, NKRF, NKTR, NME1, NME2, NOA1, NOB1, NOC2L, NOC3L, NOC4L, NOLC1, NOM1, NOMO3, NONO, NOP10, NOP14,
NOP16, NOP2, NOP53, NOP56, NOP58, NOP9, NPEPPS, NPM1, NQO1, NQO2, NSDHL, NSMAF, NSUN2, NTPCR, NUAK1, NUCLEOLIN, NUDC, NUDT1, NUDT16L1, NUDT21, NUMA1, NUP153, NUP155, NUP188, NUP205,
NUP210, NUP214, NUP88, NUP93, NXF1, OAT, OBSL1, OPA1, OSBPL8, OSGEP, OTUB1, OXSR1, P4HA2, P4HB, PA2G4, PABPC1, PABPC3, PABPC4, PABPN1, PACS1, PAFAH1B3, PAICS, PAIP2, PAK1IP1, PAK5,
PALM2AKAP2, PAN2, PARP1, PAWR, PCBD1, PCBP1, PCBP2, PCCA, PCCB, PCK2, PCM1, PCMT1, PCNA, PCYOX1, PDCD10, PDCD6, PDCD6IP, PDE4D, PDE4DIP, PDHA1, PDHB, PDIA3, PDIA4, PDIA6, PDLIM7,
PDPK1, PDXK, PEBP1, PEF1, PELO, PELP1, PES1, PFDN2, PFKFB3, PFKL, PFKP, PFN1, PFN2, PGAM2, PGAM5, PGGT1B, PGK1, PGM2, PGRMC1, PGRMC2, PHB1, PHB2, PHF5A, PHGDH, PHKA2,
PI4KA, PIAS1, PIAS2, PICALM, PIGK, PIK3C2A, PIK3R2, PIM1, PIN1, PIP, PKLR, PKM, PKN1, PKN2, PKP1, PKP3, PLCB3, PLCD3, PLEC, PLK1, PLOD1, PLOD3, PLRG1, PLS3, PMVK,
PNKD, PNN, PNO1, PNP, PNPLA6, POF1B, POFUT2, POLB, POLD1, POLDIP2, POLG, POLR1A, POLR1B, POLR1C, POLR1F, POLR1G, POLR2A, POLR2B, POLR2C, POLR2E, POLR2H, POLR2I, POLRMT, POP1, POTEE,
POTEF, POTEKP, PPA1, PPIA, PPID, PPIE, PPIH, PPIL1, PPL, PPM1A, PPM1B, PPP1CA, PPP1CB, PPP1CC, PPP1R10, PPP1R12A, PPP1R9B, PPP2CA, PPP2CB, PPP2R1A, PPP2R1B, PPP2R2B, PPP2R2D, PPP2R5C, PPP2R5E,
PPP3CA, PPP3CB, PPP6C, PPP6R3, PPT1, PRDX1, PRDX2, PRDX3, PRDX4, PRDX6, PRH2, PRKAA1, PRKAA2, PRKAB1, PRKAB2, PRKACA, PRKAG1, PRKAG2, PRKAR1A, PRKAR1B, PRKAR2A, PRKAR2B, PRKCA, PRKCD, PRKCI,
PRKCSH, PRKCZ, PRKDC, PRKG1, PRKRA, PRMT1, PRMT5, PRP4K, PRPF19, PRPF3, PRPF31, PRPF38B, PRPF39, PRPF4, PRPF6, PRPF8, PRPH, PRRC2C, PRXL2A, PSIP1, PSMA1, PSMA2, PSMA3, PSMA4, PSMA5,
PSMA6, PSMA7, PSMB1, PSMB2, PSMB4, PSMB5, PSMB6, PSMC1, PSMC2, PSMC3, PSMC4, PSMC5, PSMC6, PSMD1, PSMD11, PSMD12, PSMD13, PSMD2, PSMD3, PSMD4, PSMD6, PSMD9, PSME3, PSPC1, PTBP1,
PTBP3, PTCD3, PTGES3, PTGR3, PTK2B, PTPN11, PTPN23, PTRH2, PUF60, PUM1, PUM3, PURA, PUS1, PWP1, PYCR1, PYCR2, PYCR3, PYGB, PYGL, PYM1, QARS, QKI, QPCT, RAB10, RAB11A,
RAB11FIP5, RAB14, RAB15, RAB1A, RAB1B, RAB21, RAB33B, RAB35, RAB39A, RAB3GAP2, RAB5C, RAB6A, RAB7A, RAC1, RAC2, RACGAP1, RACK1, RAD23A, RAD50, RAE1, RAI14, RALY, RAN, RANBP1, RANBP2,
RANBP6, RANBP9, RANGAP1, RAP1B, RAP2B, RAP2C, RARS1, RASAL3, RASSF1, RASSF5, RAVER1, RBBP4, RBBP6, RBBP7, RBM10, RBM12B, RBM14, RBM15, RBM15B, RBM17, RBM19, RBM22, RBM26, RBM27, RBM28,
RBM3, RBM34, RBM39, RBM4, RBM42, RBM4B, RBM8A, RBMX, RBMXL2, RCBTB1, RCC1, RCC2, RCN1, RCN2, RDX, RELA, RFC1, RFC2, RFC3, RFC4, RFC5, RFT1, RHBDD2, RHOA, RNMT,
RNPS1, RO60, RPA1, RPA2, RPA3, RPF2, RPL10, RPL10A, RPL10L, RPL11, RPL12, RPL13, RPL13A, RPL13AP3, RPL14, RPL15, RPL17, RPL18A, RPL19, RPL21, RPL22, RPL23, RPL23A, RPL24, RPL26,
RPL26L1, RPL27, RPL27A, RPL28, RPL29, RPL3, RPL30, RPL31, RPL32, RPL34, RPL35, RPL35A, RPL36, RPL36A, RPL36AL, RPL37, RPL37A, RPL38, RPL4, RPL5, RPL6, RPL7, RPL7A, RPL7L1, RPL8,
RPLP0, RPLP1, RPLP2, RPN1, RPN2, RPS10, RPS11, RPS12, RPS13, RPS14, RPS15, RPS15A, RPS16, RPS17, RPS18, RPS19, RPS2, RPS20, RPS21, RPS23, RPS24, RPS25, RPS26, RPS27, RPS27A,
RPS27L, RPS28, RPS29, RPS3, RPS3A, RPS4X, RPS5, RPS6, RPS6KA1, RPS6KA3, RPS6KA4, RPS6KA6, RPS7, RPS8, RPS9, RPSA, RPTN, RRBP1, RRP1, RRP12, RRP1B, RRS1, RSL1D1, RTCA, RTCB,
RTRAF, RUVBL1, RUVBL2, S100A11, S100A16, S100A6, S100A7, S100A8, S100A9, SACK1H, SACM1L, SAFB, SAFB2, SAG, SAMHD1, SAP18, SAR1B, SARS1, SART1, SART3, SCAF1, SCAMP3, SCAP, SCIN, SCN1A,
SCO2, SCRIB, SCYL2, SDAD1, SDC3, SDCBP, SDF2L1, SDF4, SDHA, SDHB, SEC11A, SEC11C, SEC13, SEC16A, SEC22B, SEC23A, SEC23B, SEC24A, SEC24B, SEC24C, SEC31A, SEC61A1, SEC61B, SEPTIN11, SEPTIN7,
SERBP1, SERPINB12, SERPINB13, SERPINB2, SERPINB3, SERPINB4, SERPINH1, SET, SF1, SF3A1, SF3B1, SF3B2, SF3B3, SF3B4, SF3B5, SFN, SFPQ, SFXN1, SGPL1, SHC1, SHMT2, SHOC2, SIK2, SIK3, SIN3A,
SKIC3, SKIC8, SKP1, SLC16A1, SLC1A3, SLC1A5, SLC25A1, SLC25A10, SLC25A11, SLC25A12, SLC25A13, SLC25A18, SLC25A19, SLC25A21, SLC25A22, SLC25A3, SLC25A33, SLC25A4, SLC25A5, SLC25A6, SLC27A2, SLC2A1, SLC37A4, SLC39A7, SLC3A2,
SLC7A5, SLIRP, SLK, SLTM, SMAD6, SMARCA4, SMARCA5, SMARCB1, SMARCC1, SMARCC2, SMC1A, SMC2, SMC3, SMC4, SMCHD1, SMU1, SMURF2, SNAP29, SND1, SNRNP200, SNRNP27, SNRNP40, SNRNP70, SNRPA, SNRPA1,
SNRPB, SNRPB2, SNRPC, SNRPD1, SNRPD2, SNRPD3, SNRPE, SNRPF, SNRPG, SNU13, SNW1, SNX3, SON, SOS1, SOX15, SPCS1, SPCS2, SPCS3, SPECC1, SPECC1L, SPIN1, SPIN3, SPINDOC, SPR, SPTAN1,
SPTBN1, SPTLC1, SQSTM1, SREK1, SRI, SRM, SRP14, SRP9, SRPK1, SRPK2, SRPRA, SRPRB, SRPX, SRRM1, SRRM2, SRRT, SRSF1, SRSF10, SRSF11, SRSF12, SRSF2, SRSF3, SRSF4, SRSF5, SRSF6,
SRSF7, SRSF8, SRSF9, SSB, SSBP1, SSR1, SSR3, SSR4, SSRP1, ST13, STAT1, STAT2, STAT3, STAT5B, STAU1, STBD1, STIP1, STK10, STK3, STK33, STK38, STK4, STMN1, STOM, STOML2,
STON2, STRAP, STRBP, STT3A, STUB1, SUB1, SUMO3, SUPT16H, SUPT4H1, SURF4, SV2A, SVIL, SYK, SYNCRIP, SYNE1, SYNGR1, SYNJ2BP, SYNPO, TAB1, TAF1, TAF15, TAGLN2, TALDO1, TANK, TAOK2,
TARDBP, TARS1, TARS2, TBC1D15, TBC1D2B, TBK1, TBKBP1, TBL2, TCEAL1, TCERG1, TCOF1, TCP1, TECR, TEFM, TENM3, TEX10, TF, TFAM, TFB2M, TFG, TFRC, TGM1, TGM3, THBS1, THEM6,
THOC2, THOC6, THRAP3, TIA1, TIAL1, TICAM2, TIMM10, TIMM13, TIMM23, TIMM44, TIMM50, TIMMDC1, TJP1, TKT, TLN1, TM9SF2, TMC1, TMED1, TMED10, TMED2, TMED7, TMED9, TMEM109, TMEM160, TMEM205,
TMEM33, TMOD3, TMPO, TMX1, TNIK, TNK1, TNK2, TNPO1, TNPO2, TNPO3, TNRC6B, TNS2, TOMM22, TOMM34, TOMM70, TOP1, TOP2A, TOP2B, TOX4, TP53, TP53BP1, TPI1, TPM1, TPM2, TPM3,
TPR, TRA2A, TRA2B, TRAFD1, TRAP1, TRAPPC3, TRIM11, TRIM21, TRIM25, TRIM28, TRIM41, TRIM45, TRIP12, TRMT112, TRMT2A, TRMT6, TRMT61A, TRPV4, TSLIG3A, TSLIG3B, TSR1, TSR2, TTBK2, TTC1, TTC9C,
TTLL12, TTN, TUBA1A, TUBA1B, TUBA1C, TUBA3C, TUBA4A, TUBA8, TUBB, TUBB1, TUBB2A, TUBB2B, TUBB3, TUBB4A, TUBB4B, TUBB6, TUFM, TUT4, TXN, TYMS, U2AF1, U2AF2, U2SURP, UACA, UBA5,
UBA52, UBAP2L, UBB, UBC, UBE2C, UBE2L3, UBE2M, UBE2N, UBE2NL, UBE2O, UBE2S, UBL4A, UBL5, UBR4, UBR5, UBTF, UCK2, UFL1, UGDH, ULK3, UNC45A, UNC80, UPF1, UQCRC1, UQCRC2,
USP10, USP11, USP34, USP39, USP7, USP9X, UTP14A, UTP18, UTP23, UTP3, UTRN, VAMP3, VAMP8, VAPA, VARS1, VASP, VAT1, VAV2, VAV3, VCAM1, VCL, VCP, VDAC1, VDAC2, VDAC3,
VIM, VPS13D, VPS35, VPS45, VSIG8, VTA1, VTN, WBP2, WDFY3, WDR1, WDR11, WDR18, WDR26, WDR36, WDR45B, WDR5, WDR6, WDR62, WDR77, WEE1, WWP1, WWP2, XAB2, XPO1, XPO5,
XPOT, XRCC1, XRCC5, XRCC6, XRN2, YAE1, YARS1, YBEY, YBX1, YBX3, YES1, YLPM1, YTHDC1, YTHDC2, YTHDF2, YWHAB, YWHAE, YWHAG, YWHAH, YWHAQ, YWHAZ, ZBTB1, ZC3H11A, ZC3H13, ZC3H14,
ZC3H15, ZC3H4, ZC3HAV1, ZC3HAV1L, ZCCHC3, ZCCHC8, ZFP91, ZFR, ZMPSTE24, ZNF326, ZNF346, ZNF510, ZNF512B, ZNF638, ZNF787, ZNFX1, ZNG1F, ZRANB2, ZYX
